MALL (Homo sapiens): relations recorded in MSigDB transcription factor motif sets

MALL has its expression controlled by HNF4A; LEF1; MAZ; NR6A1.